Relations of Homo sapiens LAMC2 in MSigDB transcription factor motif sets, through Pathway Commons

LAMC2 has its expression controlled by ATF4; BACH1; BACH2; FOXO1; FOXO4; JUN; MYOD1; PITX2; SMAD3; SMAD4; SRY; TCF3; TEAD1; ZEB1; ZIC1; ZIC2; ZIC3.